microRNA: gga-miR-129-1-3p
Species: Gallus gallus
Database: miRDB v6.0
Method: targets predicted by MirTarget, scored from 50 to 100; a score above 80 is most likely real

Predicted targets, score 80 to 90 (50):
SLC35F5, RNF149, DOK2, AGPAT2, DRAM2, TNC, CPEB1, CIB1, ZFR2, SYT4, ZER1, NELFA, DKK2, DHRS3, OXCT1, MAMDC2, RAB31, KDM1B, GABRA1, SLC25A37, SLC7A11, NAV3, MBNL3, RAB3C, PPP1R14C,
CALN1, SMYD3, MAP2K4, GAB3, SH3RF2, SEC14L5, VAV2, SLC35B3, CLASP1, EOLA1, SEC24C, ZBTB44, SPATA2, BIRC6, IL1R2, RCAN2, MCU, PREP, GPR137C, HOMER2, KLF6, KIAA0930, SLC22A23, HIVEP3, ZNF385D

Predicted targets, score 90 to 100 (28):
- BZW1 (basic leucine zipper and W2 domains 1)
- VPS37B (VPS37B subunit of ESCRT-I)
- CIR1 (corepressor interacting with RBPJ, 1)
- NMT1 (N-myristoyltransferase 1)
- SEC14L1 (SEC14 like lipid binding 1)
- DYRK3 (dual specificity tyrosine phosphorylation regulated kinase 3)
- ANKRD40 (ankyrin repeat domain 40)
- MEMO1 (mediator of cell motility 1)
- FAM117B (family with sequence similarity 117 member B)
- MTRES1 (mitochondrial transcription rescue factor 1)
- KCTD5 (potassium channel tetramerization domain containing 5)
- STK38 (serine/threonine kinase 38)
- TANC2 (tetratricopeptide repeat, ankyrin repeat and coiled-coil containing 2)
- RHOBTB1 (Rho related BTB domain containing 1)
- LMLN (leishmanolysin like peptidase)
- RAP2A (RAP2A, member of RAS oncogene family)
- FRMD3 (FERM domain containing 3)
- CHN2 (chimerin 2)
- MINAR1 (membrane integral NOTCH2 associated receptor 1)
- PPP4R1 (protein phosphatase 4 regulatory subunit 1)
- PARD3B (par-3 family cell polarity regulator beta)
- ARL4A (ADP ribosylation factor like GTPase 4A)
- SNX16 (sorting nexin 16)
- NPTN (neuroplastin)
- MFN1 (mitofusin 1)
- TMEM129 (transmembrane protein 129)
- ADCY1 (adenylate cyclase 1)
- PLEKHA8 (pleckstrin homology domain containing A8)

Transcript models since retired from RefSeq, score 80 or more (11):
- XM_015275777
- XM_015278826
- XM_015282793
- XM_015282794
- XM_015288129
- XM_015288813
- XM_015291424
- XM_015292338
- XM_015297107
- XM_015299060
- XM_417306
